# PRKAR1B

Organism: Homo sapiens
Source: miEAA, miRTarBase mature

microRNAs (1):
- hsa-miR-218-5p
